Organism: Homo sapiens
Source: miEAA, miRWalk GO mature

microRNAs (10):
hsa-miR-940, hsa-miR-181a-5p, hsa-miR-335-5p, hsa-miR-34a-5p, hsa-miR-26b-5p, hsa-miR-1260b, hsa-miR-93-3p, hsa-miR-16-5p, hsa-miR-20b-5p, hsa-miR-193b-3p

microRNA set: GO0005003 ephrin receptor activity
